Organism: Schizosaccharomyces pombe
Source: PomBase single-locus phenotype annotations

Genes whose perturbation gives this phenotype (1):
- slx1 (structure-specific endonuclease catalytic subunit Slx1): slx1-R34A,E74A (amino_acid_mutation, Not assayed or wild type, Enzyme assay data) PMID:14528010; slx1-R34A (amino_acid_mutation, Not assayed or wild type, Enzyme assay data) PMID:14528010

Phenotype: abolished endodeoxyribonuclease activity
A molecular function phenotype in which an endodeoxyribonuclease activity is absent.
Identifier: FYPO:0007141
Synonyms: endodeoxyribonuclease activity abolished
Parent terms: is a abolished catalytic activity; is a abnormal endodeoxyribonuclease activity
